microRNA set: SH2 domain binding (GO:0042169)
Species: Rattus norvegicus
Database: miEAA, GO Annotations indirect mature

microRNAs (7):
rno-miR-214-3p, rno-miR-139-5p, rno-miR-30a-5p, rno-miR-193b-3p, rno-miR-542-3p, rno-miR-29a-3p, rno-miR-22-5p
